oncogene-induced cell senescence
Bos taurus, Gene Ontology annotations

A cellular senescence process associated with the dismantling of a cell as a response to oncogenic stress, such as the activation of the Ras oncogenic family.

Identifier: GO:0090402
Synonyms: OIS
Parent terms: is a cellular senescence
Aspect: biological process
Evidence codes: IEA electronic annotation; ISS sequence or structural similarity

Genes annotated directly (2):
- HMGA2 (high mobility group AT-hook 2): involved in, ISS
- PML (PML nuclear body scaffold): involved in, IEA
